# Phorbol-13-acetate

Organism: Homo sapiens
Source: DSigDB
Evidence: text mining of abstracts

Genes named with it (3):
- PLAT (plasminogen activator, tissue type): PMID 21805048, 23615261, 19910455, 24152909, 23876794
- MMP9 (matrix metallopeptidase 9): PMID 21805048, 21805048, 22293298, 23615261, 23615261, 24152909
- CBX8 (chromobox 8): PMID 23876794, 23876794, 23876794, 22341854, 22341854
